Organism: Xenopus tropicalis
Source: Gene Ontology annotations
Aspect: cellular component
Evidence codes: IBA biological aspect of ancestor; IEA electronic annotation

Genes annotated directly: part of, IEA; IBA (20):
- med11
- med12
- med13
- med14
- med16
- med17
- med18
- med19
- med1l
- med20
- med21
- med22
- med24
- med25
- med26
- med27
- med29
- med6
- med8
- med9

Genes annotated directly: part of, IEA (5):
- med10
- med13l
- med31
- med4
- med7

Genes annotated directly: part of, IBA (9):
- med30
- uxt (ubiquitously expressed prefoldin like chaperone)
- med28
- med1
- bclaf1 (BCL2 associated transcription factor 1)
- bclaf3 (BCLAF1 and THRAP3 family member 3)
- med23
- thrap3 (thyroid hormone receptor associated protein 3)
- ccnc (cyclin C)

GO term: mediator complex
A protein complex that interacts with the carboxy-terminal domain of the largest subunit of RNA polymerase II and plays an active role in transducing the signal from a transcription factor to the transcriptional machinery. The mediator complex is required for activation of transcription of most protein-coding genes, but can also act as a transcriptional corepressor. The Saccharomyces complex contains several identifiable subcomplexes: a head domain comprising Srb2, -4, and -5, Med6, -8, and -11, and Rox3 proteins; a middle domain comprising Med1, -4, and -7, Nut1 and -2, Cse2, Rgr1, Soh1, and Srb7 proteins; a tail consisting of Gal11p, Med2p, Pgd1p, and Sin4p; and a regulatory subcomplex comprising Ssn2, -3, and -8, and Srb8 proteins. Metazoan mediator complexes have similar modular structures and include homologs of yeast Srb and Med proteins.
Identifier: GO:0016592
Synonyms: L mediator complex; Srb-mediator complex
Parent terms: is a nuclear protein-containing complex
